Organism: Homo sapiens
Source: miEAA, SM2miR mature

microRNAs (69):
hsa-let-7a-5p, hsa-let-7c-5p, hsa-miR-1-3p, hsa-miR-100-5p, hsa-miR-103a-3p, hsa-miR-106b-5p, hsa-miR-107, hsa-miR-126-3p, hsa-miR-129-5p, hsa-miR-139-5p, hsa-miR-143-3p, hsa-miR-144-3p, hsa-miR-146a-5p, hsa-miR-146b-5p, hsa-miR-153-3p, hsa-miR-155-5p, hsa-miR-16-5p, hsa-miR-181b-5p, hsa-miR-181d-5p, hsa-miR-182-5p, hsa-miR-191-3p, hsa-miR-191-5p, hsa-miR-193a-3p, hsa-miR-194-5p, hsa-miR-19a-3p,
hsa-miR-200c-3p, hsa-miR-202-5p, hsa-miR-20a-5p, hsa-miR-20b-5p, hsa-miR-21-5p, hsa-miR-214-3p, hsa-miR-215-5p, hsa-miR-22-3p, hsa-miR-221-3p, hsa-miR-23b-3p, hsa-miR-24-3p, hsa-miR-25-3p, hsa-miR-27a-3p, hsa-miR-29a-3p, hsa-miR-29b-3p, hsa-miR-30b-5p, hsa-miR-31-5p, hsa-miR-320a-3p, hsa-miR-335-5p, hsa-miR-34a-5p, hsa-miR-373-3p, hsa-miR-375-3p, hsa-miR-486-5p, hsa-miR-494-3p, hsa-miR-500a-5p,
hsa-miR-512-3p, hsa-miR-519c-5p, hsa-miR-544a, hsa-miR-559, hsa-miR-568, hsa-miR-607, hsa-miR-613, hsa-miR-620, hsa-miR-622, hsa-miR-627-5p, hsa-miR-632, hsa-miR-636, hsa-miR-638, hsa-miR-641, hsa-miR-645, hsa-miR-651-5p, hsa-miR-657, hsa-miR-888-5p, hsa-miR-93-5p

microRNA set: Trichostatin A (TSA)
